Organism: Caenorhabditis elegans
Source: WormEnrichr library GO Biological Process AutoRIF
Set type: genes linked to the term through PubMed papers that mention both

Genes (12):
him-3 him-8 htp-1 htp-3 plk-2 rad-51 spd-3 sun-1 syp-2 syp-3 syp-4 zyg-12

Gene list: synaptonemal complex organization (GO:0070193)
